microRNA set: RRN3P3
Species: Homo sapiens
Database: miEAA, NPInter precursor

microRNAs (1):
- hsa-mir-24-1
